# developmental and epileptic encephalopathy 87

Organism: Rattus norvegicus
Source: Rat Genome Database disease ontology annotations
Evidence codes: ISO sequence orthology

A developmental and epileptic encephalopathy characterized by global developmental delay, severely impaired motor and cognitive development, hypotonia, and onset of frequent refractory seizures or infantile spasms between 6 and 15 months of age that has material basis in heterozygous mutation in the CDK19 gene on chromosome 6q21.

Genes annotated directly (1):
- Cdk19 (cyclin-dependent kinase 19): ISO from OMIM; ISO from ClinVar PMID:25741868

Identifier: DOID:0112221
Synonyms: DEE87; early infantile epileptic encephalopathy 87; EIEE87
Parent terms: is a early infantile epileptic encephalopathy; is a autosomal dominant disease; is a developmental and epileptic encephalopathy
